microRNA set: KIAA1468
Species: Homo sapiens
Database: miEAA, NPInter precursor

microRNAs (2):
hsa-mir-206, hsa-mir-24-1
